Gene list: MP_ABNORMAL_RESPIRATORY_MUCOSA_MORPHOLOGY
Species: Mus musculus
Database: MSigDB 2026.2.Mm, Mammalian Phenotype Ontology
Description: any structural anomaly of the mucous membrane lining the respiratory tract
Exact source: MP:0002277

Members (33):
9030622O22Rik, C3ar1, Cd163, Cdk13, Cftr, Cish, Clca1, Crk, Cxcr2, Dlx5, Eda, Edaradd, Fgf10, Fgfr2, Foxa2, Foxp3, Fpr2, Gmnc, Gnptab, Gsc, Hoxa5, Il33, Il4ra, Lpo, Relb,
Rora, Scgb1a1, Sec23b, Serpinb3a, Spdef, Tacr1, Tfcp2l1, Tnfrsf11a
